# rno-miR-463-5p

Organism: Rattus norvegicus
Source: miRDB v6.0
Method: targets predicted by MirTarget, scored from 50 to 100; a score above 80 is most likely real

Predicted targets, score 80 to 90 (18):
Hspa9, Klkb1, Prelid3b, Pfn2, Aqp2, Hs6st2, Grm3, Usp13, Kdm1b, Ash1l, Eri2, Npy5r, Foxh1, Rcn2, Plaat3, Skp2, Tenm3, Lrrc8c

Predicted targets, score 90 to 100 (4):
- Caap1 (caspase activity and apoptosis inhibitor 1)
- Rbm41 (RNA binding motif protein 41)
- Ap3m1 (adaptor related protein complex 3 subunit mu 1)
- Otulin (OTU deubiquitinase with linear linkage specificity)

Transcript models since retired from RefSeq, score 80 or more (1):
NM_001106909
